# Dibutyl Phthalate

Organism: Homo sapiens
Source: Harmonizome dataset CTD Gene-Chemical Interactions
Set type: chemical
Association: gene-chemical associations by manual literature curation
Measurement: association by literature curation

Genes (65):
- ACMSD (aminocarboxymuconate semialdehyde decarboxylase)
- AHR (aryl hydrocarbon receptor)
- AKT1 (AKT serine/threonine kinase 1)
- AMH (anti-Mullerian hormone)
- AR (androgen receptor)
- BDNF (brain derived neurotrophic factor)
- CDH1 (cadherin 1)
- CEBPB (CCAAT enhancer binding protein beta)
- CLU (clusterin)
- CRABP2 (cellular retinoic acid binding protein 2)
- CTNNB1 (catenin beta 1)
- CYP11A1 (cytochrome P450 family 11 subfamily A member 1)
- CYP17A1 (cytochrome P450 family 17 subfamily A member 1)
- CYP1B1 (cytochrome P450 family 1 subfamily B member 1)
- DDC (dopa decarboxylase)
- EGFR (epidermal growth factor receptor)
- ESR1 (estrogen receptor 1)
- ESR2 (estrogen receptor 2)
- FSHB (follicle stimulating hormone subunit beta)
- GRB14 (growth factor receptor bound protein 14)
- GSK3B (glycogen synthase kinase 3 beta)
- HDAC6 (histone deacetylase 6)
- HPRT1 (hypoxanthine phosphoribosyltransferase 1)
- HSD11B1 (hydroxysteroid 11-beta dehydrogenase 1)
- HSD11B2 (hydroxysteroid 11-beta dehydrogenase 2)
- HSD3B1 (hydroxy-delta-5-steroid dehydrogenase, 3 beta- and steroid delta-isomerase 1)
- IGF1R (insulin like growth factor 1 receptor)
- IL1B (interleukin 1 beta)
- INHA (inhibin subunit alpha)
- INSL3 (insulin like 3)
- KIT (KIT proto-oncogene, receptor tyrosine kinase)
- KITLG (KIT ligand)
- KLK3 (kallikrein related peptidase 3)
- KRT7 (keratin 7)
- LEF1 (lymphoid enhancer binding factor 1)
- LHB (luteinizing hormone subunit beta)
- MKI67 (marker of proliferation Ki-67)
- MMP9 (matrix metallopeptidase 9)
- NR0B1 (nuclear receptor subfamily 0 group B member 1)
- NR1I2 (nuclear receptor subfamily 1 group I member 2)
- NR1I3 (nuclear receptor subfamily 1 group I member 3)
- NR2F2 (nuclear receptor subfamily 2 group F member 2)
- NR3C1 (nuclear receptor subfamily 3 group C member 1)
- NR5A1 (nuclear receptor subfamily 5 group A member 1)
- PEBP1 (phosphatidylethanolamine binding protein 1)
- POU5F1 (POU class 5 homeobox 1)
- PPARA (peroxisome proliferator activated receptor alpha)
- PPARG (peroxisome proliferator activated receptor gamma)
- RB1 (RB transcriptional corepressor 1)
- RXRA (retinoid X receptor alpha)
- RXRB (retinoid X receptor beta)
- RXRG (retinoid X receptor gamma)
- SCARB1 (scavenger receptor class B member 1)
- SHBG (sex hormone binding globulin)
- SRC (SRC proto-oncogene, non-receptor tyrosine kinase)
- SREBF2 (sterol regulatory element binding transcription factor 2)
- STAR (steroidogenic acute regulatory protein)
- TCF4 (transcription factor 4)
- TES (testin LIM domain protein)
- TFAP2A (transcription factor AP-2 alpha)
- THY1 (Thy-1 cell surface antigen)
- TPO (thyroid peroxidase)
- TRPA1 (transient receptor potential cation channel subfamily A member 1)
- TSPO (translocator protein)
- VIM (vimentin)

Link: http://ctdbase.org/detail.go?type=chem&acc=D003993
